Diabetic Retinopathy
Homo sapiens, miEAA, MNDR precursor

microRNAs (12):
- hsa-mir-1972-1
- hsa-mir-124-3
- hsa-mir-151a
- hsa-mir-203a
- hsa-mir-509-1
- hsa-mir-486-1
- hsa-mir-124-2
- hsa-mir-451a
- hsa-mir-663a
- hsa-mir-1184-1
- hsa-mir-371a
- hsa-mir-664a
